Organism: Danio rerio
Source: FishEnrichr library Phenotype GeneRIF
Set type: genes linked to the term through PubMed papers that mention both

Genes (10):
vangl2 gbx2 gas7a rest tp53 gbx1 klf8 hoxb1b hoxb1a met

Gene set: rhombomere
